Organism: Homo sapiens
Source: Enrichr library BioPlex 2017
Set type: proteins that physically interact with the named protein or belong to its complex
Resource: http://bioplex.hms.harvard.edu/

Genes (11):
GBP1, ADD3, ADD1, HSP90AA5P, HSP90AA1, HSP90AB3P, GBP7, HBA2, GBP3, HSP90AB1, PCBP3

Gene set: GBP2
